Transcription factor: SKIL (SKI like proto-oncogene)
Species: Homo sapiens
Database: ChEA3 tissue library, innate immunity
Content: genes co-expressed with the factor in samples of this tissue

Co-expressed genes (300):
SLC28A2, WFDC11, SLC30A7, RIT1, ZNF559, RP11-628J14.1, STK3, MIER1, MTHFD2L, SAR1B, RC3H1, VDAC1P8, MS4A2, ZRSR2P1, GPLD1, EIF5A2, RASGEF1B, HTN3, TRAV29DV5, DFFB, MIA2, CTD-2179L22.1, CPN2, ZNF430, RPS6P7,
TPTE2P2, RP1-76C18.1, TBC1D23, FCRL5, RP11-347J14.4, FAM90A24, SLC24A2, FAM9C, CABP1, CYP17A1, CTD-2521M24.4, NANOG, NFX1, SH3TC2, MTPAP, BANK1, RP11-677M14.6, OR11A1, RP11-50E11.2, CCNT2, RP11-834C11.7, SHLD2P2, RP11-383F6.1, DAO, RPL32P26,
ODR4, ITGA10, TEX12, CYP20A1, XBP1P1, KLF2P4, SKINT1L, RP11-432M8.18, MROH2B, FFAR1, RP11-749H20.3, IYD, OR11H12, SLC60A2P1, CFAP65, OR2AO1P, HMGB1P7, RP11-1060J15.3, CCDC187, EEF1DP6, RP11-142L1.3, FAM90A16, FAM90A9, FAM90A18, FAM90A19,
ACOT11, PCGF7P, OTP, RPL36AP13, CTD-2643K12.1, SRMP2, HMGB1P16, NMD3P1, CH17-60O17.7, ATP5MGL, RP11-1084A12.1, TMEM212, RGSL1, AC008686.1, HERPUD2, RP5-1063M23.3, RP11-151H2.3, HMGB1P8, RP11-236P24.1, PDE12, OBSCN-AS1, RPSAP48, RPS6P16, ITK, UBE2D4,
ASB8, GMFB, PYHIN1, MBD3L3, RPS3AP41, ARID5B, TMC2, RP11-209M4.1, OR11H13P, ANXA13, RP11-480N24.4, CLEC3A, SENP5, ANKFN1, ZNF101, SYAP1, RPS11P6, CLN5, RNF43, RAD54L2, HIVEP1, UBE2Q2P1, TEX11, STXBP3, FTLP15,
PRND, RP11-154D6.2, CHRAC1, KCNB1, ERBB3, CYP3A5, USP29, HERC2P5, CNDP1, KCNJ14, EMBP1, PIGFP2, UCP3, RP11-73E6.2, ANAPC4, IGKV1-9, CYP4F8, HERC2P8, TPRXL, UNC45B, KLRD1, AC009060.1, ANKRD30B, GOLGA2P5, NUP58,
MTND5P5, SACK1C, KAT7, GDPGP1, AC008565.1, ZNF587B, AC003006.7, PABPC1P11, RHD, TRAPPC3L, FBXL18, ACSM2B, FAM153B, SLC3A1, RNFT1, SLC9A4, RP11-153I24.5, HYKK, Z97634.3, ZBTB25, DBIL5P2, ADIPOQ, SERAC1, RP11-767N6.2, ZNF791,
STK31, REV1, RP11-766H1.1, CTCFL, RP5-994D16.11, TARM1, MARCKSL1P2, BMS1P17, B4GALNT2, TMEM52B, ZNF460, PDE4C, MATN1, AP4S1, ARHGEF26, H2BC26, SLC4A1, ZNF331, LYG2, INIP, RP11-38O23.4, POU6F2, PLD5, CYP2B7P, FGF8,
SPATA31G1, PRORSD1P, ARHGAP28, ART4, RP5-928E24.4, PKD1L2, SEC22B, GNAI3, FASTKD5, RPS26P56, ZSCAN21, LRRC8E, CCDC169, RP11-111H13.1, SPMIP5, PEAK1, SHISA2, ASPA, ANK3, SPINK9, NPFFR1, CLK4, MYO3B, WDPCP, PRR23C,
NXNL2, FBXO48, PKP2, RAP2C, ADAM32, OPRD1, SHOX, SULT1B1, SHH, RP11-1016B18.1, MGA, GDNF, FAM221A, PURB, RP5-1009N12.1, SPP2, GYG2P1, CCDC122, HSD17B2, TRIM59, OR2A7, RP11-175P19.2, FBXO30, RP11-47I22.4, AL049794.1,
SLC35A3, RGR, MIXL1, CFAP69, CYP2C9, COMP, RP11-472B18.1, TMEM78, TOGARAM2, ST13P5, SLC25A16, LCOR, ZNF383, PDZD8, HEPACAM, LDHAL6CP, WDR72, RASSF6, C1orf167, GFRAL, USP33, SSH1, YAF2, NEUROD1, SGTB,
LMOD3, ZNF546, RP11-179A10.2, CCBE1, BCL10, FAM228B, FUT1, RP11-95J11.1, RP13-585F24.1, WFDC3, NAALADL2, TULP1, TRPA1, COL8A1, RP11-64D22.1, ALG14, ZNF800, SPATA17, MOBP, UBTFL9, CLDN11, SMIM31, DPP6, EEF1A1P31, BTN3A2
